microRNA set: Salivary secretion
Species: Rattus norvegicus
Database: miEAA, KEGG mature

microRNAs (4):
- rno-miR-1-3p
- rno-miR-181d-3p
- rno-let-7a-5p
- rno-miR-30e-5p
